organelle disassembly (GO:1903008)
Saccharomyces cerevisiae, YeastEnrichr library GO Biological Process 2018

Set type: genes annotated to a Gene Ontology biological process

Genes (19):
ATG1, ATG11, ATG2, ATG39, ATG40, ATG8, ATG9, CDC3, DOM34, HBS1, HSP104, MEF2, RLI1, RTS1, SSA1, VPS21, YCL001W-A, YCL001W-B, YPT1
